Organism: Macaca mulatta
Source: Gene Ontology annotations
Aspect: biological process
Evidence codes: IBA biological aspect of ancestor; IEA electronic annotation

Genes annotated directly: involved in, IEA (7):
- FXN (frataxin)
- ATP1A2 (ATPase Na+/K+ transporting subunit alpha 2)
- CNNM4 (cyclin and CBS domain divalent metal cation transport mediator 4)
- ATP1A4 (ATPase Na+/K+ transporting subunit alpha 4)
- CLN3 (CLN3 lysosomal/endosomal transmembrane protein, battenin)
- SLC4A11 (solute carrier family 4 member 11)
- COX11 (cytochrome c oxidase copper chaperone COX11)

Genes annotated directly: involved in, IBA (7):
- SLC39A14 (solute carrier family 39 member 14)
- SLC39A10 (solute carrier family 39 member 10)
- SLC39A4 (solute carrier family 39 member 4)
- SLC39A6 (solute carrier family 39 member 6)
- SLC39A8 (solute carrier family 39 member 8)
- SLC39A5 (solute carrier family 39 member 5)
- SLC39A12 (solute carrier family 39 member 12)

Further genes annotated to more specific terms (293):
AFG3L2, KCNK16, ATP4B, EDNRA, BMP6, ATP2A1, BOK, TMEM165, SLC39A13, TRPV4, DRD3, ATP2A3, RYR2, NPTN, HMOX1, ATP1B1, TRPA1, SV2B, SLC24A3, ATP2B4, CHP1, SLC4A10, LOC709619, MYC, CCDC22,
HEPHL1, ATP6V1D, ATP6V0A1, ATP6AP2, ATP1B3, CCL8, SLC9A6, ATP6V0A4, LACC1, SLC9A7, BDH2, PML, EDN2, CDH23, LETM1, HFE, ACVR2B, RAB7A, SLC39A7, CASR, GPR89A, GLRX3, WNT5A, SLC41A1, ATP4A,
TMEM94, TPCN2, TRPM7, THADA, SNAPIN, CAV3, MCOLN1, TMEM9, SLC4A8, ROGDI, SLC9A9, FTHL17, MICU2, TCIRG1, KCNH1, SLC9A2, SLC24A1, ATP2B1, HCRTR2, WFS1, CP, FTH1, MT2A, GCM2, BMP2,
ISCU, PPT1, SOD1, CASQ2, PRKACA, ATP6V0D2, SLC8A2, A0A5F8APL3, LOC709273, MCUB, SMAD1, MCUR1, PICALM, TGM2, RMDN3, SLC9A5, SLC8B1, ACO1, VPS54, MT1E, RAB20, SLC40A1, MCU, HTR2C, GDF2,
TRPC4, TMEM87A, TFRC, TRPC3, CCR1, ATP2C1, SLC25A23, CALB2, HCRTR1, SLC4A1, CALCA, TM9SF4, ATP1B2, ATP6V0A2, SLC9A4, ATP2A2, ASPH, FBXL5, SMAD9, SELENOK, A0A5F8A118, CDH5, TMEM163, ABCB7, MICU1,
ATP7B, SLC11A2, RYR1, FTL, CCL3, SLC9A1, ATP13A5, ADCY10, MAIP1, SLC26A6, RAP1GDS1, KCNMA1, HPX, SCNN1B, A0A5F8AH36, C19H19orf12, ANKRD9, ATP6V1B1, BOLA2B, SLC30A8, CYB561A3, MT1X, YWHAE, EGLN1, TMC6,
LOC709712, MICU3, FRRS1, MT3, SLC30A5, B2M, STOML2, SLC4A4, CCL5, ARF1, DMTN, SLC4A9, RAB39A, SLC24A2, BAK1, TRPC7, CHRNA7, ATP2C2, ATP13A1, HERPUD1, ATP6V1B2, SLC9A3, LAMP2, ATP7A, PACS2,
SLC24A4, NDFIP1, ATP6V1H, NPPC, ATP6AP1, LOC708874, SLC10A7, SLC8A3, DRD4, H9H3U7, TFR2, PDZD8, TF, SLC39A9, TMC8, IREB2, HTR2A, TMEM64, FATE1, ATP13A4, STIM2, TRPC1, ITPR1, NDST1, KCTD17,
SLC9A8, SLC45A2, SLC30A10, PKHD1, SMAD5, A0A5F8A269, LOC707011, MT4, ANXA6, HVCN1, STC1, TRPC6, KCTD7, SLC26A3, TRPC5, OCA2, SLC30A9, SPPL2C, CHERP, FTMT, LAMP1, SLC35G1, TMCO1, SLC24A5, SLC4A5,
CLCC1, SLC30A7, CBWD3, RYR3, GRN, CFTR, SCNN1D, GPER1, CA2, CLN6, NCOA4, KCNJ13, ATP13A2, SLC11A1, SMDT1, SLC30A1, HTR2B, ATP13A3, ATP2B2, DHRS7C, ATP6V0D1, SLC9C1, TMEM178A, ATP2B3, EDN3,
SLC4A2, ATP6V1G1, TMEM175, CAV1, HJV, GRID2IP, ATP1A1, SLC8A1, CNR1, SCNN1A, CALCB, HAMP, ATP1A3, STC2, TMEM203, VMA22, A0A1D5RAZ7, CCDC47, MT1F, STIM1, VMA12, RAB38, SLC9C2, UBE3A, CAV2,
SLC1A1, CD40, LOC719662, SCARA5, PTH, LOC114675515, SLC7A11, ATP12A, CYBRD1, SLC4A7, NUBP1, F2, PTH1R, SCNN1G, EDN1, CYB561, LOC709451, CLN5

GO term: intracellular monoatomic cation homeostasis
A homeostatic process involved in the maintenance of a steady state level of monoatomic cations within a cell. Monatomic cations (also called simple cations) are cations consisting of exactly one atom.
Identifier: GO:0030003
Synonyms: cellular monoatomic cation homeostasis
Parent terms: is a intracellular monoatomic ion homeostasis; is a monoatomic cation homeostasis
Child terms with annotated genes: intracellular calcium ion homeostasis (131); intracellular copper ion homeostasis (6); intracellular iron ion homeostasis (57); intracellular zinc ion homeostasis (33); intracellular sodium ion homeostasis (17); intracellular magnesium ion homeostasis (3); intracellular potassium ion homeostasis (14); intracellular manganese ion homeostasis (4); regulation of intracellular pH (66)
